DAPK1 (death associated protein kinase 1)
Homo sapiens, KEA3, PhosD.All library

Content: substrates predicted by PhosD

Predicted substrates (175):
PIM1 STK4 RUNX2 PSMD6 NFKBIA CUL9 TRRAP HIPK2 IRAK1 STAT6 CDK9 MAPK8 FOXC2 E2F1 AURKB CASP8 NEDD4 ETV6 ATM PIN1 HECW1 STX5 CSNK2A1 CDK8 CDK12
PSMD10 ANKRD2 AURKA CDK2 DVL2 TNK2 STK11 COPS2 EHMT2 MAP3K11 COPS4 GSK3B RPS6KB1 PBK VRK2 FOXO4 IKBKB MAPK9 TP73 MAPKAPK2 RIPK3 DMPK EPHA3 NFATC2 FOXO3
KRIT1 CAMKK2 CAMK4 SGK1 CLK3 ETS2 CUL5 LRRK1 TTK MIB1 CDKN2A NLK SNAP23 BARD1 SRPK1 STX1A SMARCC1 TP53 BMX IQGAP1 ITCH LYN MAPK7 ATR CSNK1E
MAPK3 BAG3 CUL3 CDK7 MAPK14 PSMD11 RELA WEE1 COPS3 CSNK1A1 CUL1 TEC CHEK1 SNAP29 MAPK10 SNAP25 CHEK2 HSF4 CDK6 PRKCD ERBB2 PAK2 TP63 KDM1A MAP3K1
NEK6 LRRK2 RYK RPA2 WWOX BTK TFDP1 IGF1R CDKN2C HECW2 CDK10 CUL4A UNC5A CDK11B HIPK1 PRKCQ SETD2 NOL3 SMURF1 PRKD1 MAPK1 TRADD CSNK1D CDK11A TP53BP2
CFLAR ERBB4 FADD NOTCH4 RAF1 NOTCH1 MAPKAPK5 SNCAIP IQGAP2 HSF1 UNC5B CSNK2A2 PLK1 PLK3 CHUK DAPK1 RUNX3 CDK5 EIF2AK2 PRKAA2 CDK1 EHMT1 PRKDC DAPK3 HIPK3
CAMK1 CUL4B PRKCA IFI16 PHKG2 IRF3 TP53RK GSK3A PKMYT1 MTOR PPP1R13L GPS1 ETS1 TNFRSF1A ABL1 CILK1 PTK2 PRKACA STX8 HSF2 STAT1 NUAK1 VRK1 MAPK11 ANK2
